Factor: ZNF699 (zinc finger protein 699)
Species: Homo sapiens
Database: ChIP-Atlas target genes
Method: ChIP-seq peaks within 5 kb of the transcription start site, averaged over public experiments; at most 1,000 genes are listed

Genes ranked by mean peak score (62):
MTRNR2L1, FRG2C, DUX4, ZNF595, ACTL8, FRG2, FBXO11, CDK19, AMD1, OPLAH, LOC102724652, CRYAA, GTPBP6, MTRNR2L2, MSH3, DHFR, NPAS4, FZD5, COL23A1, UBE3C, USP17L5, USP17L30, USP17L29, USP17L28, USP17L27,
USP17L26, USP17L25, USP17L24, GAGE7, GAGE6, GAGE5, GAGE4, GAGE12I, GAGE12F, GAGE12B, TMEM164, AXDND1, ZNF331, C3orf86P, GAGE2C, GAGE2B, GAGE2A, CFLAR, OPRL1, LKAAEAR1, YPEL3, TBX6, CLPX, CALCOCO2, USP17L22,
USP17L20, SPATA9, RHOBTB3, LZTR1, ATG9B, ABCB8, NUDT19, GAGE8, GAGE2E, GAGE2D, GAGE13, PRAME
